Gene list: GTEx Lung 20-29 vs 60-69
Species: Homo sapiens
Database: Harmonizome dataset GTEx Tissue-Specific Aging Signatures
Description: aging signature described by "GTEx [Tissue] [Background Age] vs [Sample Age]" (Genotype Tissue Expression)
Set type: tissue sample
Association: gene-tissue sample associations by differential expression of gene across tissue samples
Measurement: gene expression by RNA-seq

Increased expression (250):
FGF14, EID2B, CDKN2A, PTCHD4, ITGBL1, NTRK2, CDKN1B, PRKAA2, NALCN, EDA2R, TRIB2, CBLB, RAMP1, WDR86, RNF217, ZNF208, SAXO4, ZEB1-AS1, ZNF217, GNRH1, EMSY, TLDC2, ITIH3, PLN, HOXB4,
RAB39B, TXNIP, PRRG1, RBM20, B3GAT1, ECRG4, H2AJ, MANEA-DT, NUMBL, DDI2, TTBK2, ATP6V0D1-DT, RGS5, TENM1, LINC00222, DEPP1, GPR155, NAPB, TLE4, TRIM7, TMEM130, CSRP2, NIPSNAP3B, MEG3, DGKA,
EFHD1, VAMP4, LMBR1L, SLC3A1, CFAP69, ZEB1, BRSK2, CACNA2D1, UBE2H, LURAP1, SPATA13, ATP8B2, H2BC26, NSD3, HOXB2, CABYR, FBXO31, BEGAIN, AFF1, MOCS1, RIMS3, ITGA1, ZMAT3, BICD1, HOTAIRM1,
ARHGEF7, PIK3IP1-DT, LPAR6, CALD1, PIP4K2A, FOXC2, PHF8, RASGRF2, LUC7L3, LMOD1, CCR10, SMAD3, H2BC5, ZFP36L2, CCDC3, NCKIPSD, BBX, NR2F2, MOSMO, RYR3-DT, ZFC3H1, BRWD1, ZKSCAN1, SMBD1P, GAN,
TRPS1, HSD17B13, USP35, NTRK3, IKZF2, RTP5, IGF2BP2, C14orf180, AKAP6, RBM24, PPP3CC, STXBP4, FOXO3, IRF3, TERF2IP, SMTN, CLMN, FRZB, LCAT, GPR162, MSI2, GABARAPL2, LGI4, RBMS3, DGKH,
TLCD5, FAM131A, FOXD2-AS1, MPPED2, MTMR3, TBX19, ZNF676, MCC, CCN5, SPOPL, AEBP1, ANKZF1, RHOQ, SAMD8, CCDC13-AS1, RBM33, H2AC6, IRF2, PRKAB2, DCUN1D4, PKIG, ABI2, LOC574538, EBF1, C8orf88,
S100A13, PKD2, NIT1, MPZ, MAPKAPK5-AS1, GABPB1, MAX, RUNX2, BBIP1, MIR100HG, CNOT6L, BMX, GRAMD2B, CAB39L, KHDC4, LINC-PINT, ZC3H6, MARK1, CASQ2, SRSF5, WNT2B, N4BP2L1, STEAP2, MS4A14, TP53INP1,
SIX4, ILDR2, TRHDE, SORBS1, CYP3A7, FUBP1, SYTL3, ARNT, AKT3, CEP68, ZFYVE28, MAP1B, NEGR1, GABARAPL1, ELF2, HES7, WIPF1, LINC01474, IFT43, NLRP1, IGIP, N4BP2L2-IT2, TSSK3, ZNF732, PCDHGA7,
LNPEP, LOC115308161, ACTN2, F8, ZNF224, OGFR, RNF157, SYNM, SPEG, MEIS1, TRIM52, LOC643015, JAG1, LCA5, TBX5, IQSEC1, FST, GATAD2B, RCAN2, PVRIG, FGF2, POLR2F, AKAP8L, UNC5A, ARID4B,
OPTN, CFH, MFGE8, YPEL4, FBXW7, ITPR1-DT, NHS, ST6GALNAC6, THBS3-AS1, CACNA1H, ST6GALNAC3, OVGP1, ARID5B, DKK3, LINC02731, HOXB5, A4GALT, DGKE, MYOCD, PDZD4, ZNF83, USP53, LINC00548, ADCY5, CREBZF

Decreased expression (250):
MMP28, PAXIP1, NEFH, RFXANK, KDM4A, SFXN2, ZXDC, MMP15, CLN6, YJU2, HACL2, PPP1CA, ACOXL, TRIM24, AHCYL2, POLR2C, SCAMP3, SLC66A1, DOLPP1, SNX8, RPIA, RTN4R, TDRKH, IPO9, SMARCB1,
PRR19, RTKN, WDR18, MCM2, FAM241B, LSR, ATP1B1, ZBED3, BLNK, TBC1D9B, FAH, TSPYL5, TMED1, ZBTB42, PRPF6, NEU1, MLST8, ASH2L, TST, CDCA7L, AFG3L2, IGFALS, BCAT2, ELP6, PEG10,
TMEM268, SLC25A33, ZDHHC12, TOR2A, ASPSCR1, TMEM141, BCKDHA, AADAT, ACY1, ABCB8, DCPH1, GET3, MUL1, MRPS9, SSNA1, THEM6, ZC3H4, GOLGA7B, SLC25A11, NFYC, PCDHAC2, APEH, FBXO27, GIPC1, NARS2,
QDPR, MVK, HGH1, MMAB, UBTF, NPC2, TEX264, PAFAH1B3, PAK6, TMEM163, ATAD3C, UBIAD1, WIF1, TMEM39B, FHDC1, TMEM62, TP53, INTS7, KAT5, AP5S1, SCAMP4, TPD52, SMAGP, HHIP, VWA2,
SYNE4, SLC27A4, TRUB2, CNOT10, SPTY2D1, EIF4E2, EPRS1, RPH3AL, RAB40C, CTSH, CCDC97, THOC6, PHGDH, ARFGAP2, SLC38A7, PEX3, NUFIP1, LPCAT1, CHAF1A, PLEKHG4, SARS2, ADSL, MISO1, TMEM41A, LONP1,
PPM1K-DT, VPS18, TMEM87A, FOXRED2, ACSM3, INTS14, ARMC6, PTCD1, SLC4A2, TIMELESS, GSTO2, GPT2, POLR3B, ACP3, SNX15, ITFG2, HDHD5, ZNF594-DT, TTLL12, SMARCA4, PTAFR, PRAG1, FNDC10, PCCB, CNPPD1,
DYNC1LI1, SAMM50, ZC3HC1, SAC3D1, SLC35B2, ATP6V0D1, COPS3, USP5, MET, INO80, ECHS1, MPDU1, DCLRE1A, SLC22A3, RUSF1, PCNA, PCK2, MRPS11, ALG1, MRPS35, B3GALT6, MRM2, DDX1, ERAL1, CFTR,
CLDN23, ELOVL1, PRRG2, CACFD1, WWP2, ENOSF1, SFTPD, RIPK1, FASTKD5, ZNF710, SLC25A15, EMC10, MCCC2, CLN3, SNX30, TIMM13, KLHDC7A, MON1A, AGPAT2, ZNF860, RANBP17, AIMP2, SCAMP2, EXO5, SCN9A,
TNFSF13, DUS3L, TMEM265, MRPL58, GLB1, SLC61A1, KCNQ1, MRPL37, TMEM125, INO80C, CCL22, PIGO, AKR1A1, RASGRF1, NAXE, LAGE3, ARMC5, HKDC1, CRTAC1, SYS1, IRX1, MPI, INTS5, FAHD1, FIZ1,
SLC25A10, DCAF11, DNAJC30, CD320, EIF2AK4, FUCA2, CNDP2, PFAS, SCRIB, COMMD5, ROS1, GSTZ1, RNASEH2A, ERG28, TENM2, FITM2, NEK8, RAD17, YIPF2, CYB561D2, RABGGTA, GOT1, PITPNM3, MAPKAPK3, DDX28
